Organism: Homo sapiens
Source: Harmonizome dataset Pathway Commons Protein-Protein Interactions
Set type: interacting protein
Association: protein-protein associations from low-throughput or high-throughput protein-protein interaction data
Measurement: association by data aggregation

Genes (360):
AAK1, ACOT8, ACOX1, ACTL6A, ACTN4, AGRN, AHNAK, AIMP1, AIMP2, ALB, ALDH3A2, ALYREF, ANXA2, AP2A1, APOB, APP, ARG1, ATP5F1A, AURKA, AURKB, AZI2, BAG2, BCAP31, BMP2K, CAD,
CALCOCO2, CAMK2D, CAMK2G, CAMKK2, CAT, CCNT1, CCT2, CCT3, CCT6A, CCT7, CDC37, CDC5L, CDK3, CKAP4, CLTC, COL8A1, COPA, COPB1, COPB2, CSE1L, CSNK2A1, DARS1, DCD, DDR1, DDX21,
DDX5, DHX15, DHX9, DLAT, DLST, DNAJC10, DSC1, DSG1, DSP, DST, DYNC1H1, DYNC1I2, DYNC1LI1, DYNC1LI2, DYNLL1, EEA1, EEF1D, EEF1G, EFTUD2, EGFR, EIF3A, EIF3B, EIF3C, EIF3E, EIF3F,
EIF3I, EIF3L, ELAVL1, EPPK1, EPRS1, EXOSC10, FER, FLG2, FLNB, GAK, GANAB, GAPDH, GCN1, GEMIN5, GLYCTK, GNL3, GOLGA2, GOLGB1, GPRC5A, GSK3A, GSK3B, GTF2I, H1-1, H4C6, HDAC1,
HDAC6, HEBP1, HERC2, HNRNPA1, HNRNPA2B1, HNRNPA3, HNRNPAB, HNRNPC, HNRNPD, HNRNPDL, HNRNPF, HNRNPH1, HNRNPK, HNRNPL, HNRNPM, HNRNPR, HNRNPU, HNRNPUL1, HNRNPUL2, HRNR, HSD17B4, HSP90AA1, HSP90AB1, HSPA1B, HSPA5,
HSPA8, HTATSF1, IARS1, IDS, IKBKE, ILF2, ILF3, IPO7, IQGAP1, ITGB4, JUP, KARS1, KLB, KRT1, KRT10, KRT13, KRT14, KRT15, KRT16, KRT17, KRT18, KRT19, KRT2, KRT5, KRT6A,
KRT6B, KRT7, KRT73, KRT77, KRT8, KRT80, KRT9, KTN1, LARP1, LARS1, LGALS3BP, LMNA, LRRK2, MAP3K11, MAPK14, MAPK8, MARK1, MARK2, MARK3, MARK4, MATR3, MELK, MET, MRE11, MTREX,
MVP, MYBBP1A, MYH9, NAP1L1, NAT10, NIP7, NONO, NOP2, NPM1, NQO2, NSUN2, NUCLEOLIN, NUMA1, PABPC1, PABPC4, PDHB, PDPK1, PFKP, PIM1, PKM, PKN1, PKN2, PLEC, PRDX1, PRKAA1,
PRKAA2, PRKAB1, PRKAB2, PRKAG1, PRKAG2, PRKCA, PRKCD, PRKDC, PRMT1, PRPF19, PRPF4, PRPF6, PRPF8, PSMA2, PSMA6, PSMA7, PSMC1, PSMC2, PSMC3, PSMC4, PSMC5, PSMC6, PSMD1, PSMD12, PSMD2,
PSMD3, PTBP1, PUF60, QARS, RACK1, RAD50, RANBP2, RANGAP1, RARS1, RBBP7, RBMX, RPL10, RPL10A, RPL11, RPL12, RPL13, RPL13A, RPL14, RPL15, RPL17, RPL18, RPL18A, RPL19, RPL23, RPL23A,
RPL24, RPL27, RPL3, RPL30, RPL31, RPL4, RPL5, RPL7, RPL7A, RPL8, RPLP0, RPN1, RPN2, RPS10, RPS11, RPS12, RPS13, RPS14, RPS15A, RPS16, RPS18, RPS19, RPS2, RPS20, RPS23,
RPS24, RPS25, RPS26, RPS27, RPS28, RPS3, RPS3A, RPS4X, RPS5, RPS6, RPS6KA1, RPS6KA3, RPS6KA4, RPS6KA6, RPS7, RPS8, RPS9, RPSA, RRBP1, RUVBL1, RUVBL2, SACK1H, SERBP1, SERPINB12, SF3A1,
SF3B1, SF3B2, SF3B3, SF3B4, SFPQ, SIK2, SIK3, SMARCA4, SMC2, SMC4, SNRNP200, SNRNP40, SNRPA1, SNRPB2, SNRPD2, SNRPD3, SNRPE, SPR, SPTAN1, SPTBN1, SQSTM1, SRP14, STK10, STK3, STK4,
SUB1, SURF4, SYK, SYNCRIP, TANK, TBK1, THOC2, TNIK, TNK1, TNK2, TNPO1, TP53BP1, TPR, TRIM28, TTN, TUBA1B, TUBA1C, TUBA4A, TUBB, TUBB3, TUBB4B, UBA52, UBC, ULK3, UPF1,
USP15, USP5, UTRN, XPO1, XRCC6, XRN2, YBX1, YWHAG, YWHAZ, ZNF326

Gene list: STK33
serine/threonine kinase 33.  (NCBI Entrez Gene Database, 65975)
Link: http://www.ncbi.nlm.nih.gov/gene/65975
